Compound: amlodipine
Species: Homo sapiens
Database: DSigDB
Evidence: approved drug, PubChem bioassay activity

Targets (11):
- CACNA1C (calcium voltage-gated channel subunit alpha1 C)
- ADRA2C (adrenoceptor alpha 2C): IC50 1.8 uM
- CACNA1S (calcium voltage-gated channel subunit alpha1 S)
- NAE1 (NEDD8 activating enzyme E1 subunit 1)
- ADRA2A (adrenoceptor alpha 2A): IC50 0.602 uM
- CACNA1D (calcium voltage-gated channel subunit alpha1 D)
- SLC6A3 (solute carrier family 6 member 3): IC50 5.521 uM
- KCNK2 (potassium two pore domain channel subfamily K member 2): IC50 0.4 uM
- HTR6 (5-hydroxytryptamine receptor 6): IC50 2.898 uM
- CACNA1F (calcium voltage-gated channel subunit alpha1 F)
- UBE2M (ubiquitin conjugating enzyme E2 M)
